microRNA set: NAMPT
Species: Homo sapiens
Database: miEAA, NPInter mature

microRNAs (64):
- hsa-miR-1184
- hsa-miR-1226-3p
- hsa-miR-1257
- hsa-miR-1271-5p
- hsa-miR-1279
- hsa-miR-1298-5p
- hsa-miR-1301-3p
- hsa-miR-142-3p
- hsa-miR-150-3p
- hsa-miR-15b-3p
- hsa-miR-182-3p
- hsa-miR-186-3p
- hsa-miR-18a-3p
- hsa-miR-18b-3p
- hsa-miR-216b-5p
- hsa-miR-298
- hsa-miR-302b-3p
- hsa-miR-302d-3p
- hsa-miR-3130-3p
- hsa-miR-3142
- hsa-miR-3143
- hsa-miR-3163
- hsa-miR-3171
- hsa-miR-3183
- hsa-miR-325
- hsa-miR-329-3p
- hsa-miR-331-3p
- hsa-miR-33b-3p
- hsa-miR-34b-3p
- hsa-miR-362-3p
- hsa-miR-374a-3p
- hsa-miR-374b-3p
- hsa-miR-4279
- hsa-miR-4305
- hsa-miR-4320
- hsa-miR-448
- hsa-miR-449b-3p
- hsa-miR-486-3p
- hsa-miR-505-3p
- hsa-miR-514b-3p
- hsa-miR-515-3p
- hsa-miR-517-5p
- hsa-miR-518d-3p
- hsa-miR-518e-3p
- hsa-miR-518f-3p
- hsa-miR-519a-3p
- hsa-miR-519b-3p
- hsa-miR-519c-3p
- hsa-miR-519e-3p
- hsa-miR-520c-3p
- hsa-miR-522-3p
- hsa-miR-523-3p
- hsa-miR-526a-5p
- hsa-miR-526b-3p
- hsa-miR-548b-3p
- hsa-miR-569
- hsa-miR-576-3p
- hsa-miR-580-3p
- hsa-miR-582-3p
- hsa-miR-588
- hsa-miR-607
- hsa-miR-655-3p
- hsa-miR-764
- hsa-miR-96-3p
